Organism: Mus musculus
Source: Enrichr library MGI Mammalian Phenotype Level 4 2024
Set type: genes associated with a phenotype
Resource: http://www.informatics.jax.org/

Genes (38):
- Igf1r (insulin-like growth factor I receptor)
- Gorab (golgin, RAB6-interacting)
- Ctnnb1 (catenin beta 1)
- Irf6 (interferon regulatory factor 6)
- Gsdma (gasdermin A)
- Atr (ataxia telangiectasia and Rad3 related)
- Prss8 (serine protease 8 (prostasin))
- B4galt1 (UDP-Gal:betaGlcNAc beta 1,4- galactosyltransferase, polypeptide 1)
- Fgfr2 (fibroblast growth factor receptor 2)
- Lmna (lamin A)
- Twist2 (twist basic helix-loop-helix transcription factor 2)
- Fgf10 (fibroblast growth factor 10)
- Egfr (epidermal growth factor receptor)
- St14 (suppression of tumorigenicity 14 (colon carcinoma))
- Scd1 (stearoyl-Coenzyme A desaturase 1)
- Ksr1 (kinase suppressor of ras 1)
- Fig4 (FIG4 phosphoinositide 5-phosphatase)
- Ncoa6 (nuclear receptor coactivator 6)
- Zdhhc13 (zinc finger, DHHC domain containing 13)
- Pnn (pinin)
- TP63
- Lgr4 (leucine-rich repeat-containing G protein-coupled receptor 4)
- Lhx2 (LIM homeobox protein 2)
- Tal1 (T cell acute lymphocytic leukemia 1)
- Sfn (stratifin)
- Fbxo11 (F-box protein 11)
- Pds5a (PDS5 cohesin associated factor A)
- Edaradd (EDAR associated via death domain)
- Stag1 (STAG1 cohesin complex component)
- Mta2 (metastasis-associated gene family, member 2)
- Itgb6 (integrin beta 6)
- Lef1 (lymphoid enhancer binding factor 1)
- Cisd2 (CDGSH iron sulfur domain 2)
- Trps1 (transcriptional repressor GATA binding 1)
- Kl (klotho)
- Lama5 (laminin, alpha 5)
- Brca1 (breast cancer 1, early onset)
- Slc27a4 (solute carrier family 27 (fatty acid transporter), member 4)

Gene list: Decreased Hair Follicle Number MP:0000379
